Aurora B messenger RNA (AURKB mRNA)
Therapeutic Target Database, clinical trial target

Gene: AURKB
Synonyms: Serine/threonine-protein kinase aurora-B (mRNA); Serine/threonine-protein kinase 5 (mRNA); Serine/threonine-protein kinase 12 (mRNA); Serine/threonine protein kinase 12 (mRNA); STK5 (mRNA); STK12 (mRNA); Aurora/IPL1-related kinase 2 (mRNA); Aurora-related kinase 2 (mRNA); Aurora-B (mRNA); Aurora-2 kinase (mRNA); Aurora-2 (mRNA); Aurora- and Ipl1-like midbody-associated protein 1 (mRNA); Aurora 1 (mRNA); ARK2 (mRNA); ARK-2 (mRNA); AIRK2 (mRNA); AIM1 (mRNA); AIM-1 (mRNA); AIK2 (mRNA)
Class: mRNA target
EC number: EC 2.7.11.1
Function: The CPC complex has essential functions at the centromere in ensuring correct chromosome alignment and segregation and is required for chromatin-induced microtubule stabilization and spindle assembly. Involved in the bipolar attachment of spindle microtubules to kinetochores and is a key regulator for the onset of cytokinesis during mitosis. Required for central/midzone spindle assembly and cleavage furrow formation. Key component of the cytokinesis checkpoint, a process required to delay abscission to prevent both premature resolution of intercellular chromosome bridges and accumulation of DNA damage: phosphorylates CHMP4C, leading to retain abscission-competent VPS4 (VPS4A and/or VPS4B) at the midbody ring until abscission checkpoint signaling is terminated at late cytokinesis. AURKB phosphorylates the CPC complex subunits BIRC5/survivin, CDCA8/borealin and INCENP. Phosphorylation of INCENP leads to increased AURKB activity. Other known AURKB substrates involved in centromeric functions and mitosis are CENPA, DES/desmin, GPAF, KIF2C, NSUN2, RACGAP1, SEPT1, VIM/vimentin, HASPIN, and histone H3. A positive feedback loop involving HASPIN and AURKB contributes to localization of CPC to centromeres. Phosphorylation of VIM controls vimentin filament segregation in cytokinetic process, whereas histone H3 is phosphorylated at 'Ser-10' and 'Ser-28' during mitosis (H3S10ph and H3S28ph, respectively). A positive feedback between HASPIN and AURKB contributes to CPC localization. AURKB is also required for kinetochore localization of BUB1 and SGO1. Phosphorylation of p53/TP53 negatively regulates its transcriptional activity. Key regulator of active promoters in resting B- and T-lymphocytes: acts by mediating phosphorylation of H3S28ph at active promoters in resting B-cells, inhibiting RNF2/RING1B-mediated ubiquitination of histone H2A and enhancing binding and activity of the USP16 deubiquitinase at transcribed genes. Serine/threonine-protein kinase component of the chromosomal passenger complex (CPC), a complex that acts as a key regulator of mitosis.

Drugs by highest clinical status
Phase 2: PHA-739358 (inhibitor)
Investigative: HESPERADIN (inhibitor); ISIS 173848; ISIS 173813; ISIS 173831; ISIS 173840; 4-(1H-pyrazol-4-yl)-1H-pyrrolo[2,3-b]pyridine (inhibitor); PMID16451062C46 (inhibitor); 7-fluoroindirubin-3-acetoxime (inhibitor); 7-iodoindirubin-3-oxime (inhibitor); 7-chloroindirubin-3-oxime (inhibitor); 7-bromoindirubin-3-oxime (inhibitor); quinazoline deriv. 1 (inhibitor); 7-fluoroindirubin-3-oxime (inhibitor); PMID21742770C1 (inhibitor); Indirubin-3-acetoxime (inhibitor); CGP-57380 (inhibitor); PMID20855207C25 (inhibitor); Indirubin-3-methoxime (inhibitor); 6-bromoindirubin-3-oxime (inhibitor); SU 6656 (inhibitor); Indirubin-3'-monoxime (inhibitor)
